Organism: Mus musculus (genes given as human orthologs)
Source: Harmonizome dataset ENCODE Histone Modification Site Profiles
Set type: histone modification site profile
Association: gene-histone modification site profile associations by modification of histone near gene in cell line
Measurement: histone DNA-binding by ChIP-seq

Genes (1499):
AADACL3, ABCG2, ABHD15, ABHD8, ABTB3, ACMSD, ACOT1, ACOT11, ACOT4, ACOT6, ACOT9, ACSL5, ACSS3, ACTG1, ACTL6B, ADAM12, ADAMTS17, ADAMTS19, ADAMTS2, ADAMTS3, ADAMTS5, ADAP2, ADARB1, ADCY3, ADCY5,
ADCY8, ADCY9, ADCYAP1, ADGRB3, ADGRD1, ADGRE5, ADGRL3, ADGRL4, ADRA1A, ADRA1D, ADRA2A, ADRA2C, ADRB1, ADRB2, ADRB3, AFF2, AIRN, AJM1, AJUBA, AK5, AKAIN1, ALDH1A2, ALK, ALOX12, ALOX12P2,
ALX1, ALX3, AMER2, AMOT, AMOTL2, AMY2B, ANAPC4, ANK1, ANKEF1, ANKRD33, ANKRD34A, ANKRD34B, ANKRD36, ANKRD63, ANKRD66, ANKRD9, ANKS6, ANO3, ANO5, AP1B1, AP5Z1, APBA2, APBB2, APIP, APLP1,
AQP5, AQP6, AR, ARHGAP22, ARHGAP29, ARHGEF7, ARL4C, ASB18, ASB2, ASCL1, ASCL2, ASPHD1, ASPNAT, ASXL3, ATE1, ATF3, ATF7IP, ATF7IP2, ATG4C, ATP10A, ATP1A4, ATP5MC2, ATP8B1, ATP9A, ATR,
AVPR1A, B4GALNT1, B4GALT4, BAHCC1, BAIAP2L1, BARHL2, BARX1, BARX2, BASP1, BBOX1, BCAN, BCCIP, BCL11B, BCL2L11, BCL2L14, BEAN1, BEND4, BEST1, BGLAP, BHLHE22, BHLHE23, BICC1, BICDL2, BMP2, BMP6,
BMP7, BMP8B, BMPER, BNC1, BOLA1, BOLL, BRINP3, BRWD1, BTBD3, C11orf16, C11orf96, C1orf53, C1QL1, C1QL2, C1QL4, C20orf96, C2CD4A, C2CD4B, C2CD4D, C2orf72, C3orf70, C3orf80, C5orf15, C6orf141, C8A,
C8B, C8orf34, C8orf48, CA2, CABLES1, CABP7, CACHD1, CACNA1A, CACNA1B, CACNA2D1, CACNA2D3, CACNG1, CACNG4, CADPS, CADPS2, CAMK1D, CAMK2N2, CARD14, CASS4, CATSPERG, CAVIN1, CBLN1, CBLN2, CCDC141, CCDC177,
CCDC187, CCDC69, CCDC85A, CCR6, CCT6B, CD300A, CD300LB, CD300LD, CD300LG, CD37, CD40, CD70, CDC14B, CDC23, CDC50B, CDH1, CDH2, CDH22, CDH7, CDH8, CDH9, CDK5R2, CDKN1C, CDR2L, CDX1,
CDX2, CEBPA, CEBPB, CEBPD, CELSR1, CELSR2, CELSR3, CEP164, CEP290, CFAP107, CGAS, CHAT, CHCHD2, CHL1, CHRNA7, CHST2, CHST8, CHSY3, CIART, CIB2, CIMAP1B, CIMIP4, CIMIP5, CIMIP7, CKB,
CLCA4, CLCN4, CLDN14, CLDN5, CLDN7, CLGN, CLIC6, CLMB, CLPB, CLVS2, CNBD2, CNDP1, CNNM1, CNR1, CNTLN, CNTN4, CNTN6, CNTNAP2, COCH, COL11A1, COL26A1, COL2A1, COL4A1, COL4A2, COLEC12,
COLGALT2, COMP, COPS7A, CPEB1, CRADD, CREG2, CRHR1, CRIP2, CRISP2, CRMP1, CSF2RBP1, CSPG5, CSRNP3, CSRP2, CSTA, CTAG2, CTBP2, CTDSPL, CTIF, CTNNA1, CTRB1, CTTNBP2, CTXN2, CUX1, CXADR,
CXCL12, CXCL16, CYP1B1, CYP21A2, CYP26A1, CYP39A1, CYP3A5, CYP46A1, CYP7B1, DACH1, DACT1, DAZL, DBX1, DCAF12L1, DCAF12L2, DCC, DDAH1, DDN, DEFB129, DGKE, DHX16, DHX40, DIRAS2, DISC1, DLGAP2,
DLGAP4, DLX1, DLX2, DLX3, DLX6, DMC1, DMRT1, DMRTA1, DMWD, DNAH8, DNAH9, DNAI2, DOCK5, DOP1B, DPF1, DPP10, DRD5, DRGX, DSCAM, DSEL, DSP, DTD2, DTX4, DUSP4, DYNLL2,
EBF2, ECEL1, EDC3, EDIL3, EFCAB6, EFCC1, EFNA5, EFNB2, EGR1, EGR2, EGR3, EGR4, EID2, EIF2B5, EIF5A2, ELFN1, EMILIN3, EMX1, EMX2, EMX2OS, EN1, EN2, ENDOU, ENOX1, ENPP3,
EOMES, EPAS1, EPB41L3, EPB41L4A, EPHA2, EPHA6, EPHA7, EPHA8, EPHB2, EPHB3, EPN2, EPOP, EPPK1, ERBB4, ESRP1, ESRP2, ESRRG, EVA1C, EVL, EVX2, EXOC7, EXT1, EYA4, FADS2, FAM135A,
FAM171A2, FAM181B, FAM184A, FAM20C, FAM217B, FAM228B, FAM241B, FAM43B, FAM78A, FAM78B, FANCF, FAT4, FBLIM1, FBLL1, FBN2, FBP2, FBXL7, FBXO27, FBXO46, FBXO47, FCRL5, FEV, FEZF1, FEZF2, FGF11,
FGF18, FGF4, FGF8, FGFR1, FGFR2, FGFR3, FGFRL1, FHOD3, FIBIN, FIGN, FIGNL2, FJX1, FLI1, FLT1, FMN2, FNDC3B, FOXA1, FOXA2, FOXB1, FOXB2, FOXC1, FOXC2, FOXD1, FOXD2, FOXD4,
FOXE1, FOXE3, FOXF1, FOXF2, FOXI3, FOXL2, FOXO3, FOXP2, FOXQ1, FRAT1, FSCB, FSCN1, FSIP1, FST, FSTL3, FSTL4, FSTL5, FUT9, FZD1, FZD2, FZD5, FZD8, FZD9, GAB1, GABBR2,
GABRA2, GABRA4, GABRB3, GABRD, GABRG1, GABRG3, GAD1, GAD2, GAL3ST1, GALNT10, GALNT13, GALNT16, GALNT3, GALNT4, GALNT6, GALNTL6, GALR2, GALR3, GAREM1, GAS1, GAS2, GAS6, GATA2, GATA6, GBE1,
GCAT, GCGR, GCHFR, GCNT4, GDI2, GFRA1, GIMAP6, GIPR, GJB4, GJC1, GJD3, GLI3, GLRA3, GNAI1, GNAS, GOLIM4, GP1BB, GP5, GPC1, GPC2, GPC6, GPR135, GPR149, GPR150, GPR158,
GPR171, GPR176, GPR25, GPR27, GPR31, GPR37, GPR4, GPR62, GPR88, GPRC5C, GPRIN1, GRAMD4, GRB10, GRHL2, GRID1, GRID2, GRIK1, GRIK3, GRIN2D, GRIN3A, GRIP1, GRM6, GRM7, GSC, GSC2,
GSG1, GSTT4, GSX1, GUCA1B, H1-0, H1-10, H2BC27P, HAND2, HAPLN2, HCN1, HCN4, HCST, HDAC5, HDDC3, HDGFL3, HEATR5A, HECW2, HES2, HEY1, HGF, HMCES, HMGA1, HMX1, HMX3, HNF1B,
HNRNPA1L2, HOMER2, HOOK1, HOXA4, HOXA5, HOXA6, HOXA7, HOXB2, HOXB5, HOXB7, HOXB9, HOXC11, HOXC12, HOXC13, HOXC5, HOXC9, HOXD10, HOXD11, HOXD13, HOXD9, HPGD, HRC, HRH3, HRK, HROB,
HS3ST2, HS3ST3A1, HS3ST5, HS6ST3, HSF4, HSF5, HSPA1A, HSPA1B, HSPA1L, HSPA2, HTATIP2, HTR1A, HTR1B, HTR2C, HTR6, HTR7, HTRA4, HUNK, HVCN1, HYKK, ID1, ID4, IDE, IFNA6, IFNE,
IGDCC4, IGF1R, IGF2, IGF2-AS, IGF2BP1, IGF2BP2, IGF2R, IGFBP3, IGFBP7, IGSF21, IGSF9B, IHH, IKZF1, IL7, ILKAP, IMP3, IMPACT, INA, INHA, INSM1, INSM2, IQSEC3, IRAK3, IRGC, IRS1,
IRS2, ISM1, ITM2C, IZUMO1, JAG2, JAKMIP3, JAM3, JMJD1C, JPH3, KBTBD6, KBTBD7, KCNA3, KCNA4, KCNA6, KCNA7, KCNC1, KCNC4, KCND2, KCNG1, KCNG2, KCNG3, KCNIP4, KCNJ3, KCNJ6, KCNK12,
KCNK13, KCNK2, KCNK9, KCNN2, KCNN3, KCNS2, KCNS3, KCNV1, KCTD17, KCTD8, KDELR3, KDM2A, KHDRBS2, KIAA0513, KIF14, KIF26A, KIF26B, KIF3C, KITLG, KL, KLC3, KLF14, KLF15, KLF2, KLF3,
KLF4, KLF5, KLF9, KLHL1, KLHL22, KLHL29, KRT32, KRT6B, KRTAP1-4, KRTAP10-4, KRTAP10-7, KRTAP12-1, KRTAP12-2, KRTAP13-2, KRTAP19-3, KRTAP4-3, KRTAP4-4, KRTAP4-6, KRTAP4-7, KRTAP4-8, KRTAP4-9, KRTAP9-1, KRTAP9-9, KTN1, LAD1,
LAMA2, LAPTM4B, LBX1, LDOC1, LEMD1, LENEP, LFNG, LGI2, LHFPL5, LHX1, LHX4, LHX5, LHX8, LIM2, LIN28A, LIN7A, LINGO2, LMCD1, LMO1, LMO3, LMOD1, LMX1B, LOC100129520, LOC102723903, LORICRIN,
LOX, LOXL1, LRATD1, LRFN3, LRFN5, LRG1, LRRC10B, LRRC4, LRRC7, LRRIQ1, LRRTM4, LTBP2, LUZP4, LYPD6B, LYZL4, M1AP, MAB21L1, MACC1, MACROH2A2, MAF, MAFA, MAFB, MAGEB1, MAGEB17, MAGEB2,
MAGEL2, MAGI2, MAML2, MAML3, MAN1C1, MANEAL, MAOA, MAP10, MAP1LC3A, MAP3K21, MAP7, MAPK8IP1, MAPT, MARCHF11, MARVELD1, MAST4, MATK, MATN1, MDGA1, MDGA2, MECOM, MED12L, MEGF6, MEGF9, MEIOC,
MEIS1, MEIS2, MEP1A, MGAT5B, MIAT, MIGA2, MIR103A1, MIR10B, MIR1199, MIR1251, MIR132, MIR137, MIR196B, MIR203A, MIR212, MIR326, MIR369, MIR370, MIR409, MIR410, MIR412, MIR541, MIR615, MIR873, MIR9-1,
MIR9-3, MKX, MLLT3, MLXIPL, MME, MMP16, MMP17, MMRN1, MNX1, MORC2, MPPED1, MS4A18, MSC, MSX1, MTCL1, MTUS2, MUC15, MYCN, MYF5, MYF6, MYH10, MYO10, MYO1B, MYO5B, MYOM2,
MYRIP, N4BP3, NAP1L3, NAPSA, NBEA, NBL1, NCAM2, NCAPG2, NCOA4, NCS1, NDN, NDNF, NDST4, NEFH, NEFL, NEFM, NEGR1, NELL1, NES, NETO1, NEURL1, NEUROG1, NEUROG2, NFIA, NFIB,
NFIX, NIT1, NKAIN2, NKTR, NKX2-3, NKX2-4, NKX3-2, NKX6-2, NLGN1, NLRP5, NMRAL1, NNAT, NOG, NOL4, NOTUM, NOVA1, NOX4, NPAS1, NPAS2, NPNT, NPR1, NPR3, NPTX1, NPTX2, NPTXR,
NR2E1, NR2F1, NRARP, NRBP2, NRG1, NRTN, NRXN1, NSD1, NSG1, NT5C2, NTAN1, NTN1, NTRK3, NTS, NUCB1, NUDT12, NWD1, NWD2, NXNL1, NXPH1, OBSCN, OBSL1, OCSTAMP, ODF2, OGFOD3,
OGFRL1, OLIG1, OLIG2, ONECUT1, ONECUT2, ONECUT3, OPLAH, OPRD1, OR13G1, OR14J1, OR4A16, OR4A47, OR4A5, OR4C11, OR4C15, OR4C16, OR4C6, OR4D6, OR56B1, OR5AS1, OR5D14, OR5D16, OR5D18, OR5I1, OR5J2,
OR5L2, OR5M1, OR5M10, OR5M11, OR5M3, OR5M8, OR5M9, OR5P2, OR5T3, OR5V1, OR6F1, OR8J3, OR8K1, OR8U1, OR9G1, OSBPL10, OSR2, OTP, OTUD7A, OVOL1, OVOL2, OXGR1, OXTR, P2RY1, P3H2,
PABPC4L, PABPC5, PAK5, PANX2, PAQR9, PARP12, PAWR, PAX1, PAX3, PAX9, PCBP2, PCDH1, PCDH10, PCDH11X, PCDH20, PCDH7, PCDH8, PCDH9, PCDHA1, PCDHA10, PCDHA11, PCDHA12, PCDHA2, PCDHA3, PCDHA4,
PCDHA5, PCDHA6, PCDHA7, PCDHA8, PCDHA9, PCDHAC1, PCDHAC2, PCDHB1, PCDHB11, PCDHB14, PCDHB15, PCDHB17P, PCDHB18P, PCDHB4, PCDHB5, PCDHB6, PCDHB7, PCDHB8, PCDHB9, PCDHGA10, PCDHGA11, PCDHGA12, PCDHGA5, PCDHGB1, PCDHGB2,
PCDHGB4, PCDHGB5, PCDHGB6, PCDHGC3, PCLO, PCSK6, PDE10A, PDE4A, PDE5A, PDGFB, PDGFRA, PDHA2, PDHX, PDIA5, PDK1, PDXP, PEG10, PEG3, PELI2, PFDN2, PFN4, PGBDF, PGR, PHLDA2, PHOSPHO1,
PHRF1, PHYHIPL, PIAS2, PIGZ, PIK3C2G, PIK3IP1, PIK3R6, PINLYP, PITX1, PITX2, PKD2, PKIA, PKIB, PLCXD2, PLD4, PLEKHA1, PLEKHG4, PLS3, PLXDC2, PLXNB2, PM20D2, PNMA2, PNMA8B, PNPLA1, POPDC3,
POU3F1, POU3F2, POU3F3, POU3F4, POU4F1, POU4F2, POU4F3, PPA2, PPARG, PPFIA2, PPP1R26, PPP1R36, PPP1R3D, PPP1R3G, PPP1R9A, PPP2R2C, PRAMEF12, PRB1, PRDM12, PRDM6, PREX2, PRICKLE1, PRKCZ, PRKD3, PRMT8,
PROB1, PROCA1, PROK2, PROSER2, PROX2, PRPH, PRR18, PRR23A, PRSS12, PTCHD4, PTF1A, PTGDR2, PTGER3, PTPN13, PTPRK, PTPRS, PUS7, PWP1, PXDC1, PYGO1, RAB11FIP3, RAB34, RAB37, RAB3C, RABEP2,
RAC2, RAC3, RADIL, RANBP17, RAP1GDS1, RASD2, RASGEF1C, RASGRF1, RASGRF2, RASSF10, RASSF9, RAX, RBFOX3, RBM24, RBMXL2, RBPMS2, RDH5, RECK, REG1A, REG1B, REG3G, RELN, RETNLB, RFFL, RFLNA,
RGS7BP, RHBDF1, RILP, RIMBP3, RIMKLB, RIMS2, RIN3, RIPOR2, RMST, RNF130, RNF135, RNF187, RNF215, RNF217, RNF220, RNF26, ROR2, RPH3AL, RPL10L, RPL22, RPRM, RPS4Y2, RPS6KA5, RTN4RL1, RTRAF,
RUNDC3B, RUNX1T1, RYR2, SACK1F, SALL3, SALL4, SAMD5, SCAF4, SCAND1, SCAP, SCARF2, SCN8A, SCN9A, SCRT1, SCYL1, SDC1, SDK1, SDK2, SEC22A, SEC24C, SEL1L3, SELENON, SEMA3D, SEMA5B, SEMA6A,
SEPTIN14, SEPTIN9, SEZ6, SEZ6L2, SFRP1, SFRP5, SGCE, SGCZ, SGK2, SGMS1, SGPP2, SH2D1B, SH3GL3, SH3RF3, SHANK3, SHE, SHISA3, SHISA6, SHISA9, SHROOM1, SIDT1, SIM1, SIM2, SIX2, SKOR1,
SKOR2, SLAMF9, SLC16A14, SLC16A3, SLC17A6, SLC18A3, SLC22A13, SLC24A2, SLC24A3, SLC25A19, SLC25A27, SLC29A4, SLC2A7, SLC30A3, SLC35D3, SLC35F1, SLC36A3, SLC38A4, SLC43A1, SLC44A5, SLC5A12, SLC5A5, SLC6A15, SLC7A10, SLC7A11,
SLC8A1, SLC8B1, SLC9A2, SLC9A9, SLIT2, SLIT3, SLITRK1, SLITRK2, SLITRK3, SLITRK4, SMAD1, SMAD6, SMARCA5, SMIM17, SNAP25, SNAP91, SNCA, SNED1, SNHG6, SNURF, SNX18, SNX22, SOCS3, SOHLH2, SOWAHA,
SOWAHB, SOX1, SOX11, SOX12, SOX13, SOX17, SOX18, SOX2-OT, SOX21, SOX3, SOX30, SOX4, SP5, SP9, SPAG6, SPATA21, SPATA22, SPATS2L, SPDEF, SPMIP4, SPOCK2, SPOCK3, SPOP, SPRR1A, SPRR1B,
SPRR2D, SPRR2E, SPRR2F, SPRR2G, SPRR3, SPRY1, SPSB4, SPTBN2, SRGAP1, SRRT, SRXN1, SSH1, SSPN, SSTR1, ST6GAL2, STAC2, STAG3, STC2, STMN2, STPG2, SULF2, SULT2A1, SUMO3, SUSD1, SUSD3,
SV2C, SYCE3, SYCP1, SYCP2, SYDE2, SYK, SYNDIG1, SYNM, SYS1, SYT9, TACSTD2, TANC1, TAPBP, TAS2R13, TAS2R31, TAS2R42, TASOR, TBR1, TBX18, TBX2, TBX21, TBX6, TCEA3, TCF7L1, TCF7L2,
TCFL5, TCP10L3, TCP11, TDH, TDRD9, TEAD1, TEAD4, TENM4, TENT5A, TESC, TESMIN, TEX101, TFAP2A, TFAP2C, TFAP2E, TGFA, TGFB2, TGFBR3, TIMD4, TJP1, TLCD4, TLE2, TLNRD1, TLX2, TMBIM1,
TMC2, TMEFF2, TMEM121, TMEM121B, TMEM132B, TMEM132E, TMEM178A, TMEM185B, TMEM200B, TMEM229A, TMEM270, TMEM45A, TMEM47, TMPRSS12, TMPRSS15, TMTC1, TNFAIP2, TNFRSF25, TNFSF10, TNIP1, TNNI3, TOLLIP, TOM1L1, TOX3, TP73,
TPBG, TPBGL, TRAM1L1, TRANK1, TRDN, TREH, TRHDE, TRIL, TRIM17, TRIM47, TRIM52, TRIM54, TRIM60, TRIM61, TRIM67, TRIM71, TRIO, TRPC1, TRPV2, TSC22D1, TSNAX, TSPAN11, TTC21B, TTC34, TTLL13,
TUBA3E, TUG1, TULP2, TUSC1, TWIST1, TWIST2, TYMP, UBE2QL1, UBQLN2, UBR5, UGGT2, UGT8, UIMC1, UNC5B, UNC5C, UNCX, UPK3B, UPP2, UROS, USH1G, USP43, USP53, UST, UTF1, VAMP3,
VASH2, VAT1L, VAV3, VAX1, VEGFC, VGF, VIPR1, VLDLR, VSTM2B, VWA5B1, VWC2, WASF3, WDFY3, WDR35, WFDC12, WIPF1, WNK2, WNT1, WNT3, WNT3A, WNT7A, WNT7B, WNT8B, WNT9A, WNT9B,
WRAP73, WSCD1, WT1, WWC1, XK, XKR4, XKR6, XKR7, YAP1, YPEL1, ZAR1, ZBTB16, ZBTB22, ZBTB40, ZBTB7C, ZC2HC1A, ZCCHC14, ZCCHC3, ZFHX4, ZFP2, ZFP36L2, ZFPM2, ZFYVE28, ZIC2, ZIC3,
ZIC5, ZIM3, ZMYND15, ZNF14, ZNF250, ZNF280D, ZNF354A, ZNF354B, ZNF423, ZNF445, ZNF462, ZNF471, ZNF503, ZNF516, ZNF521, ZNF595, ZNF623, ZNF641, ZNF704, ZNF764, ZNRF3, ZNRF4, ZRSR2P1, ZSCAN18

Gene set: H3K9me3_CH12.LX_mm9_1
